Organism: Danio rerio
Source: FishEnrichr library GO Biological Process GeneRIF Predicted zscore
Set type: genes predicted for the term from their co-expression with genes already linked to it

Genes (73):
dla, fras1, zic4, bmper, pthlha, wnt3a, cdo1, nkx6-1, nanos1, wnt4, clu, ccndx, cnbpb, dlx5a, cyp26b1, stmn4, crabp2a, irx1b, hmx1, lmx1bb, lmx1ba, mdka, cdh7a, greb1, hoxd4a,
her8a, ptmab, s1pr1, zic3, pax3b, pcdh19, atp6v1h, gng2, fscn1a, sfrp5, cdon, fgf20b, her12, lhx4, lhx2b, ntn1b, neurog1, tcf7l2, wnt2, slit2, her2, ascl1b, hoxb1a, zic2a, cdkn1ca,
sox21a, unc119a1, chrna6, serpinh1b, nr4a3, egfl6, notch3, pou4f2, olig4, tnnt2c, msi2b, atoh1a, foxe3, dld, robo4, ascl1a, wnt3, cyp26c1, ptf1a, mmp2, nes, vcp, ctnnb1

Set: epithalamus development (GO:0021538)
